# GO0017124 sh3 domain binding

Organism: Rattus norvegicus
Source: miEAA, miRWalk GO mature

microRNAs (1):
- rno-miR-1-3p
